RNA folding chaperone
Bos taurus, Gene Ontology annotations

Binding to an RNA or an RNA-containing complex to assist the folding process.

Identifier: GO:0140691
Parent terms: is a molecular_function
Aspect: molecular function
Evidence codes: IBA biological aspect of ancestor; IEA electronic annotation

Genes annotated directly (2):
- IMP4 (IMP U3 small nucleolar ribonucleoprotein 4): enables, IBA
- NOA1A (nitric oxide associated 1 A): enables, IBA; IEA

Genes annotated directly: enables, IEA (4):
ERAL1, MCAT, MTERF4, WRAP53
